Organism: Homo sapiens
Source: Probes & Drugs

Targets (5):
- BIRC2 (baculoviral IAP repeat containing 2): modulator, antagonist; biochemical pActivity 9.0
- BIRC3 (baculoviral IAP repeat containing 3): biochemical pActivity 7.44
- BIRC7 (baculoviral IAP repeat containing 7): biochemical pActivity 9.0
- KRAS (KRas proto-oncogene, GTPase): cellular pActivity 6.52
- XIAP (X-linked inhibitor of apoptosis): modulator, antagonist; biochemical pActivity 7.35

Compound: birinapant
